ICD10:E88
Homo sapiens, DISEASES (Jensen lab), knowledge channel; confidence from 1 to 5

Genes annotated directly (12):
- APOA1 (apolipoprotein A1): confidence 4, AmyCo; UniProtKB-KW | confidence 5, MedlinePlus
- APOC3 (apolipoprotein C3): confidence 4, AmyCo | confidence 5, MedlinePlus
- APP (amyloid beta precursor protein): confidence 4, AmyCo; UniProtKB-KW | confidence 5, MedlinePlus
- CST3 (cystatin C): confidence 4, AmyCo; UniProtKB-KW | confidence 5, MedlinePlus
- GSN (gelsolin): confidence 4, AmyCo; UniProtKB-KW | confidence 5, MedlinePlus
- INS (insulin): confidence 4, AmyCo; UniProtKB-KW | confidence 5, MedlinePlus
- ITM2B (integral membrane protein 2B): confidence 4, AmyCo; UniProtKB-KW | confidence 5, MedlinePlus
- PRNP (prion protein (Kanno blood group)): confidence 4, AmyCo; UniProtKB-KW | confidence 5, MedlinePlus
- SAA1 (serum amyloid A1): confidence 3, AmyCo | confidence 4, AmyCo; UniProtKB-KW
- SAA2 (serum amyloid A2): confidence 3, AmyCo | confidence 4, AmyCo; UniProtKB-KW
- SERPINA1 (serpin family A member 1): confidence 4, AmyCo | confidence 5, MedlinePlus
- TTR (transthyretin): confidence 4, AmyCo; UniProtKB-KW | confidence 5, MedlinePlus

Genes annotated directly: confidence 4, UniProtKB-KW (209):
ABCA7, ADAM10, ADCY3, ADIPOQ, ADRB3, AFF4, AGPAT2, AGRP, AKT2, ALDOA, ALG1, ALG11, ALG13, ALG2, ALG3, ALG6, ALG8, ALG9, ALG9-2, ALMS1, ANGPTL8, ARL6, ARSK, ASIP, ATP13A2,
ATP6AP1, ATP6AP2, B3GLCT, B4GALT1, BBIP1, BBS1, BBS10, BBS12, BBS2, BBS4, BBS5, BBS7, BBS9, BCAR1, BSCL2, CAD, CAMLG, CAPN10, CARTPT, CAV1, CAVIN1, CCDC28B, CD38, CELA2A, CEP19,
CEP290, CFAP418, CISD2, CLCN6, CLEC16A, CLPS, CNR1, COG1, COG2, COG3, COG4, COG6, COG7, COG8, CPE, CTSF, DBN1, DCAF17, DDOST, DHRSX, DMXL2, DNAJC3, DPAGT1, DPM1, DPM2,
DPM3, DUT, DYRK1B, EDEM3, EIF2AK3, EIF2S3, ENO3, ENPP2, EPM2A, FCSK, FTO, FUT8, GALNS, GALNT2, GCGR, GCH1, GET4, GLIS3, GNAS, GPNMB, GSK3A, GSK3B, GYG1, GYS1, GYS2,
H0YJ60_HUMAN, HDAC8, HYAL1, IER3IP1, IFIH1, IFT172, IFT27, IFT74, INPP5E, INPPL1, INSR, KCTD7, KIDINS220, KIF7, LAS1L, LDHA, LEP, LEPR, LIPE, LZTFL1, MAFA, MAGEL2, MAGT1, MANF, MAPK8IP1,
MC4R, MCF2L2, MEFV, MGAT2, MIA3, MKKS, MKS1, MPDU1, MPI, MRAP2, MRPL39, NLRP3, NR0B2, NTRK2, NUS1, PCSK1, PCYT1A, PGAM2, PGM1, PHKA1, PHKA2, PHKB, PHKG2, PLAGL1, POMC,
PPARG, PPP1R15B, PPP1R3A, PPP5C, PRKAG2, PSEN1, PSEN2, PTF1A, PTPRN, PTPRN2, PTS, QDPR, RETN, RFT1, RFX6, SDCCAG8, SH2B3, SLC16A11, SLC16A13, SLC19A2, SLC2A4, SLC30A8, SLC35A1, SLC35C1, SLC39A8,
SLC6A14, SORL1, SRD5A3, SSR4, STAT3, STT3A, STT3B, STX5, SUGCT, TACSTD2, TBC1D4, TGFBI, TM2D3, TMEM165, TMEM67, TNFRSF1A, TPP1, TREM2, TRIM32, TRMT10A, TTC21B, TTC8, TUB, UCP1, UCP3,
UNC5C, VMA12, VMA22, VPS13B, VPS33A, WDPCP, WFS1, YIPF5, ZFP57

Genes annotated directly: confidence 5, MedlinePlus | confidence 4, UniProtKB-KW (119):
- TACO1 (translational activator of cytochrome c oxidase I)
- PEX19 (peroxisomal biogenesis factor 19)
- POLG (DNA polymerase gamma, catalytic subunit)
- ALG12 (ALG12 alpha-1,6-mannosyltransferase)
- GUSB (glucuronidase beta)
- HNF4A (hepatocyte nuclear factor 4 alpha)
- IDUA (alpha-L-iduronidase)
- MT-ND5 (mitochondrially encoded NADH dehydrogenase 5)
- CLN6 (CLN6 transmembrane ER protein)
- FOXP3 (forkhead box P3)
- GCK (glucokinase)
- NDUFS7 (NADH:ubiquinone oxidoreductase core subunit S7)
- GNPTAB (N-acetylglucosamine-1-phosphate transferase subunits alpha and beta)
- PEX16 (peroxisomal biogenesis factor 16)
- ARSA (arylsulfatase A)
- SGSH (N-sulfoglucosamine sulfohydrolase)
- PPT1 (palmitoyl-protein thioesterase 1)
- LAMP2 (lysosome associated membrane protein 2)
- TCF7L2 (transcription factor 7 like 2)
- PEX14 (peroxisomal biogenesis factor 14)
- SDHA (succinate dehydrogenase complex flavoprotein subunit A)
- CLN3 (CLN3 lysosomal/endosomal transmembrane protein, battenin)
- LPL (lipoprotein lipase)
- PMM2 (phosphomannomutase 2)
- SLC37A4 (solute carrier family 37 member 4)
- MT-ATP6 (mitochondrially encoded ATP synthase 6)
- CTLA4 (cytotoxic T-lymphocyte associated protein 4)
- PDHA1 (pyruvate dehydrogenase E1 subunit alpha 1)
- HEXB (hexosaminidase subunit beta)
- MCOLN1 (mucolipin TRP cation channel 1)
- GRN (granulin precursor)
- PEX3 (peroxisomal biogenesis factor 3)
- GM2A (ganglioside GM2 activator)
- ETFDH (electron transfer flavoprotein dehydrogenase)
- PFKM (phosphofructokinase, muscle)
- SMPD1 (sphingomyelin phosphodiesterase 1)
- IL2RA (interleukin 2 receptor subunit alpha)
- IRS1 (insulin receptor substrate 1)
- IDS (iduronate 2-sulfatase)
- COXFA4 (cytochrome c oxidase associated subunit FA4)
- NPC2 (NPC intracellular cholesterol transporter 2)
- HEXA (hexosaminidase subunit alpha)
- NDUFAF5 (NADH:ubiquinone oxidoreductase complex assembly factor 5)
- DBT (dihydrolipoamide branched chain transacylase E2)
- GBA1 (glucosylceramidase beta 1)
- SCO2 (synthesis of cytochrome C oxidase 2)
- IL31RA (interleukin 31 receptor A)
- OSMR (oncostatin M receptor)
- MFSD8 (major facilitator superfamily domain containing 8)
- GNS (glucosamine (N-acetyl)-6-sulfatase)
- PAH (phenylalanine hydroxylase)
- PAX4 (paired box 4)
- AGL (amylo-alpha-1,6-glucosidase and 4-alpha-glucanotransferase)
- G6PC1 (glucose-6-phosphatase catalytic subunit 1)
- PEX10 (peroxisomal biogenesis factor 10)
- KCNQ1 (potassium voltage-gated channel subfamily Q member 1)
- CLN5 (CLN5 lysosomal BMP synthase)
- SUMF1 (sulfatase modifying factor 1)
- NARS2 (asparaginyl-tRNA synthetase 2, mitochondrial)
- GLB1 (galactosidase beta 1)
- ARSB (arylsulfatase B)
- NDUFV1 (NADH:ubiquinone oxidoreductase core subunit V1)
- CCR5 (C-C motif chemokine receptor 5)
- PEX6 (peroxisomal biogenesis factor 6)
- ABCC8 (ATP binding cassette subfamily C member 8)
- KCNJ11 (potassium inwardly rectifying channel subfamily J member 11)
- COG5 (component of oligomeric golgi complex 5)
- HNF1A (HNF1 homeobox A)
- APPL1 (adaptor protein, phosphotyrosine interacting with PH domain and leucine zipper 1)
- ETFA (electron transfer flavoprotein subunit alpha)
- DOLK (dolichol kinase)
- PEX7 (peroxisomal biogenesis factor 7)
- PEX5 (peroxisomal biogenesis factor 5)
- SLC3A1 (solute carrier family 3 member 1)
- GCDH (glutaryl-CoA dehydrogenase)
- SLC35A2 (solute carrier family 35 member A2)
- COX15 (cytochrome c oxidase assembly factor COX15)
- HGSNAT (heparan-alpha-glucosaminide N-acetyltransferase)
- PSAP (prosaposin)
- SURF1 (SURF1 cytochrome c oxidase assembly factor)
- PEX11B (peroxisomal biogenesis factor 11 beta)
- PDX1 (pancreatic and duodenal homeobox 1)
- CTSD (cathepsin D)
- GBE1 (1,4-alpha-glucan branching enzyme 1)
- CLN8 (CLN8 transmembrane ER and ERGIC protein)
- PEX26 (peroxisomal biogenesis factor 26)
- NPC1 (NPC intracellular cholesterol transporter 1)
- PEX1 (peroxisomal biogenesis factor 1)
- CEL (carboxyl ester lipase)
- MT-ND2 (mitochondrially encoded NADH dehydrogenase 2)
- PYGM (glycogen phosphorylase, muscle associated)
- PHYH (phytanoyl-CoA 2-hydroxylase)
- LDLRAP1 (low density lipoprotein receptor adaptor protein 1)
- GNPTG (N-acetylglucosamine-1-phosphate transferase subunit gamma)
- BCKDHB (branched chain keto acid dehydrogenase E1 subunit beta)
- BLK (BLK proto-oncogene, Src family tyrosine kinase)
- BCKDHA (branched chain keto acid dehydrogenase E1 subunit alpha)
- PEX12 (peroxisomal biogenesis factor 12)
- PEX2 (peroxisomal biogenesis factor 2)
- ENPP1 (ectonucleotide pyrophosphatase/phosphodiesterase 1)
- GAA (alpha glucosidase)
- LRPPRC (leucine rich pentatricopeptide repeat containing)
- COX10 (cytochrome c oxidase assembly factor heme A:farnesyltransferase COX10)
- PEX13 (peroxisomal biogenesis factor 13)
- MT-ND3 (mitochondrially encoded NADH dehydrogenase 3)
- PTPN22 (protein tyrosine phosphatase non-receptor type 22)
- NAGLU (N-acetyl-alpha-glucosaminidase)
- HNF1B (HNF1 homeobox B)
- KLF11 (KLF transcription factor 11)
- MT-ND1 (mitochondrially encoded NADH dehydrogenase 1)
- MT-ND6 (mitochondrially encoded NADH dehydrogenase 6)
- SUMO4 (small ubiquitin like modifier 4)
- ETFB (electron transfer flavoprotein subunit beta)
- PYGL (glycogen phosphorylase L)
- NEUROD1 (neuronal differentiation 1)
- DNAJC5 (DnaJ heat shock protein family (Hsp40) member C5)
- CDKAL1 (CDKAL1 threonylcarbamoyladenosine tRNA methylthiotransferase)
- SLC7A9 (solute carrier family 7 member 9)
- PNPLA3 (patatin like domain 3, 1-acylglycerol-3-phosphate O-acyltransferase)

Genes annotated directly: confidence 5, MedlinePlus (312):
AASS, ABAT, ABCA1, ABCB1, ABCC2, ABHD5, ACAD9, ACADM, ACADS, ACADVL, ACAT1, ACOX1, ACSF3, AGA, AGXT, AHCY, AIFM1, AKR1D1, ALAD, ALAS2, ALDH4A1, ALDH5A1, ALDOB, AMACR, AMPD1,
AMT, ANGPTL3, APOB, APRT, ARG1, ASAH1, ASL, ASS1, ATP7A, ATP7B, AUH, BCS1L, BOLA3, BTD, CACNA1S, CALU, CASR, CAT, CAV3, CBS, CLCN5, CLPB, COA3, COA5, COA6,
COA7, COA8, COQ2, COQ4, COQ6, COQ7, COQ8A, COQ8B, COQ9, COX14, COX20, COX5A, COX6B1, COX8A, CP, CPOX, CPS1, CPT1A, CPT2, CTNS, CTSA, CYC1, CYP27A1, CYP2A6, CYP2C9,
CYP4F2, D2HGDH, DBH, DCXR, DDC, DGUOK, DHCR7, DLAT, DLD, DMP1, DNAJC19, DPYD, DPYS, EARS2, ECHS1, ECM1, ELAC2, ETHE1, F9, FAH, FARS2, FASTKD2, FBXL4, FECH, FGF23,
FH, FMO3, FOLR1, FOXRED1, FTCD, FUCA1, G6PD, GALC, GALE, GALK1, GALNT3, GALT, GAMT, GATM, GCKR, GFM1, GFM2, GGCX, GLA, GLDC, GLUD1, GNA11, GNE, GNMT, GPHN,
GRHPR, GSS, GTPBP3, HADH, HADHA, HADHB, HAL, HAMP, HFE, HGD, HIBCH, HJV, HLA-DQA1, HLA-DQB1, HLA-DRB1, HLCS, HMBS, HOGA1, HPD, HPRT1, HSD17B4, HSD3B7, IARS2, IDH2, IGF2BP2,
IL6, ITPR3, IVD, KL, L2HGDH, LBR, LCAT, LCT, LDLR, LIAS, LIPA, LIPT1, LYRM7, MAN2B1, MANBA, MAOA, MAT1A, MBOAT7, MCCC1, MCCC2, MCEE, MCM6, MMAA, MMAB, MMADHC,
MMUT, MOCOS, MOCS1, MOCS2, MPV17, MT-CO1, MT-CO2, MT-CO3, MT-CYB, MT-ND4, MT-ND4L, MT-TI, MT-TK, MT-TL1, MT-TV, MT-TW, MTFMT, MTHFR, MTNR1B, MTR, MTRR, MTTP, MVK, NAGA, NAGS,
NDUFA1, NDUFA10, NDUFA11, NDUFA12, NDUFA13, NDUFA2, NDUFA9, NDUFAF1, NDUFAF2, NDUFAF3, NDUFAF4, NDUFAF6, NDUFB10, NDUFB11, NDUFB3, NDUFB9, NDUFS1, NDUFS2, NDUFS3, NDUFS4, NDUFS6, NDUFS8, NDUFV2, NEU1, NFU1,
NGLY1, NQO1, NUBPL, OAS1, OPA3, OTC, PC, PCCA, PCCB, PCSK9, PDHB, PDHX, PDP1, PDSS1, PDSS2, PEPD, PET100, PET117, PGK1, PHEX, PHGDH, PNPLA6, PNPO, PNPT1, POR,
PPA2, PPM1K, PPOX, PRODH, PRPS1, RNF216, RRM2B, SAR1B, SCN4A, SCO1, SDHAF1, SERAC1, SI, SLC16A1, SLC19A3, SLC22A5, SLC25A1, SLC25A13, SLC25A15, SLC25A19, SLC25A20, SLC30A10, SLC34A3, SLC39A14, SLC40A1,
SLC46A1, SLC6A19, SLC6A8, SLC7A7, SUCLA2, SUCLG1, SUOX, TAFAZZIN, TAT, TCN2, TFR2, TIMM8A, TIMMDC1, TK2, TM6SF2, TMEM126B, TPI1, TPK1, TPMT, TRIB1, TRMU, TRPM6, TSFM, TTC19, TTPA,
TWNK, TYMP, UCP2, UGT1A1, UQCC2, UQCRB, UQCRC2, UQCRQ, UROD, UROS, VKORC1, XDH

Genes annotated directly: confidence 4, AmyCo (35):
A2M ACTA2 ACTB ACTG1 AGRN ALB APCS APOA2 AZGP1 C3 C9 CLU DCD EEF1A1 FN1 GPC1 HBB HBZ HSPG2 IAPP KRT1 KRT14 KRT5 LACRT LAMA1
LECT2 LGALS7 MFGE8 NPPA ODAM SDC1 SDC2 SDC3 SEMG1 SERPINA3

Genes annotated directly: confidence 4, AmyCo; UniProtKB-KW (6):
- APOA4 (apolipoprotein A4)
- APOC2 (apolipoprotein C2)
- APOE (apolipoprotein E)
- B2M (beta-2-microglobulin)
- FGA (fibrinogen alpha chain)
- LYZ (lysozyme)
